CHEMBL12998
Homo sapiens, DSigDB

Evidence: ChEMBL activity

Targets (4):
- CYP3A4 (cytochrome P450 family 3 subfamily A member 4): Potency 7943.3 nM
- ALOX15 (arachidonate 15-lipoxygenase): Potency 7943.3 nM
- MAPT (microtubule associated protein tau): Potency 12589.3 nM
- GBA1 (glucosylceramidase beta 1): Potency 7943.3 nM
